Organism: Homo sapiens
Source: Harmonizome dataset GO Biological Process Annotations 2023
Set type: biological process
Association: gene-biological process associations from curated gene annotations
Measurement: association by literature curation

Genes (28):
- VPS13C (vacuolar protein sorting 13 homolog C)
- VPS37D (VPS37D subunit of ESCRT-I)
- VPS41 (VPS41 subunit of HOPS complex)
- HGS (hepatocyte growth factor-regulated tyrosine kinase substrate)
- TSG101 (tumor susceptibility 101)
- STAM2 (signal transducing adaptor molecule 2)
- PIK3R4 (phosphoinositide-3-kinase regulatory subunit 4)
- VPS37B (VPS37B subunit of ESCRT-I)
- VPS8 (VPS8 subunit of CORVET complex)
- CACNG3 (calcium voltage-gated channel auxiliary subunit gamma 3)
- AP3D1 (adaptor related protein complex 3 subunit delta 1)
- PTPN23 (protein tyrosine phosphatase non-receptor type 23)
- CACNG8 (calcium voltage-gated channel auxiliary subunit gamma 8)
- CACNG5 (calcium voltage-gated channel auxiliary subunit gamma 5)
- UBAP1 (ubiquitin associated protein 1)
- CACNG2 (calcium voltage-gated channel auxiliary subunit gamma 2)
- MVB12A (multivesicular body subunit 12A)
- VPS36 (vacuolar protein sorting 36 homolog)
- CACNG7 (calcium voltage-gated channel auxiliary subunit gamma 7)
- VPS37C (VPS37C subunit of ESCRT-I)
- VPS13D (vacuolar protein sorting 13 homolog D)
- CACNG4 (calcium voltage-gated channel auxiliary subunit gamma 4)
- SNF8 (SNF8 subunit of ESCRT-II)
- VPS37A (VPS37A subunit of ESCRT-I)
- VPS28 (VPS28 subunit of ESCRT-I)
- VPS13A (vacuolar protein sorting 13 homolog A)
- STAM (signal transducing adaptor molecule)
- VPS25 (vacuolar protein sorting 25 homolog)

Gene list: establishment of protein localization to vacuole
The directed movement of a protein to a specific location in a vacuole. (Gene Ontology, GO_0072666)
Link: http://amigo.geneontology.org/amigo/term/GO_0072666
